microRNA set: Multiple sclerosis relapsing-remitting
Species: Rattus norvegicus
Database: miEAA, MNDR mature

microRNAs (30):
rno-miR-1-3p, rno-miR-125b-5p, rno-miR-127-3p, rno-miR-128-3p, rno-miR-132-3p, rno-miR-132-5p, rno-miR-133a-3p, rno-miR-140-3p, rno-miR-143-3p, rno-miR-146a-5p, rno-miR-146b-5p, rno-miR-181a-5p, rno-miR-181b-5p, rno-miR-196c-5p, rno-miR-203a-3p, rno-miR-21-5p, rno-miR-210-3p, rno-miR-218a-5p, rno-miR-223-3p, rno-miR-224-5p, rno-miR-25-3p, rno-miR-31a-5p, rno-miR-434-3p, rno-miR-466b-5p, rno-miR-541-5p,
rno-miR-7a-5p, rno-miR-872-5p, rno-miR-92a-3p, rno-miR-92b-3p, rno-miR-93-5p
